# GOBP_SEX_DETERMINATION

Organism: Homo sapiens
Source: MSigDB 2026.2.Hs, GO biological process

sex determination

Members (15):
TCF21 SRY SOX3 CITED2 NR5A1 SRD5A1 SOX9 WT1 AMHR2 NR0B1 DMRT1 GNRH1 SIX4 WNT4 AMH

Exact source: GO:0007530
